GO term: DNA 5'-adenosine monophosphate hydrolase activity
Species: Dictyostelium discoideum
Database: Gene Ontology annotations
Description: Catalysis of the reactions: a 5'-end adenosine-5'-diphospho-5'-2'-deoxyribonucleoside-DNA + H2O = a 5'-end 5'-phospho-2'-deoxyribonucleoside-DNA + AMP + 2 H+; and: a 5'-end adenosine-5'-diphospho-5'-ribonucleoside-2'-deoxyribonucleotide-DNA + H2O = a 5'-end 5'-phospho-ribonucleoside-2'-deoxyribonucleotide-DNA + AMP + 2 H+. Nucleophilic release of a covalently linked adenylate residue from a DNA strand, leaving a 5' phosphate terminus.
Identifier: GO:0033699
Synonyms: DNA 5'-adenylate hydrolase activity
Parent terms: is a pyrophosphatase activity
Aspect: molecular function
Evidence codes: IBA biological aspect of ancestor

Genes annotated directly (1):
- DDB_G0272839 (histidine triad family protein): enables, IBA
